Organism: Homo sapiens
Source: Enrichr library PFOCR Pathways 2023
Set type: genes read from a pathway figure of a published paper
Resource: https://pfocr.wikipathways.org/

Genes (10):
HMGA2, HIF1A, MYC, ICAM1, SMAD2, STAT3, TSC2, SMAD3, SMAD4, MTOR

Set: PMC7540116 F3
Study: PMC7540116
